ZNF711 (ZFX family zinc finger ZNF711)
Homo sapiens, ChEA3, ARCHS4 co-expression library

Content: the 300 genes whose expression follows the factor's most closely across public RNA-seq samples

Co-expressed genes (300):
KLHL15, IRS4, SCML1, UBA2, GRIP1, HOXD10, UCK2, SMC1A, NUDT3, SPEN, NUP155, HOXA13, ZNF492, DZIP1, CEBPG, FOXC1, PM20D2, DPY19L3, ALG10B, NUP133, NREP, EPHA7, LBR, PRKDC, PAXBP1,
SLC44A5, POLE, TICRR, PHIP, RBBP7, TMEM132E, STMN1, ZDBF2, PHACTR4, KCTD15, COCH, LRCH2, PANK3, HACD3, DDX11, ZNF678, HOXD13, TUBA1A, ZNF146, MYEF2, ZNF227, SOX11, MLLT11, CEP170, SLFN11,
FANCI, EXO1, TOP2A, SOX4, KCND3, FNBP1L, GSTA4, TMED5, TCERG1, FZD3, ZNF260, PJA1, MARCHF6, POLA1, RLIM, RPS4X, TTC3, AMOT, NHLRC2, HAUS5, MYH10, ENAH, CKB, HOXC4, DHFR,
SLF2, TBX18, ZNF536, TUB, HDAC2, HOXD11, ZBTB21, ARL5B, CAND1, TMPO, SFPQ, NONO, POU3F3, MAP2, ZNF286B, URI1, DPYSL5, CBX5, BCOR, CCDC14, CDC7, WDR1, H2AC25, HNRNPU, LRP6,
ROBO1, CASK, HELLS, ATAT1, CLASP2, PGAP1, CPSF6, KLHL23, CSRNP3, FOXG1, RO60, ANXA11, MVP, CRMP1, S100A11, PHF6, NUDT10, LRP3, BRWD1, RCN2, PARP1, CEBPE, PCNT, ARPC4, FSD1L,
CDH2, ADGRL2, RBFOX2, LRP10, DONSON, ETNK1, BCLAF1, RBSN, AUTS2, STAT6, TUBB2B, LARS1, SMC3, RAB1B, ESPL1, MAP1B, ZNF529, SCML2, ST8SIA2, POU3F2, PHF10, RUFY3, MARCKS, ZNF608, PRC1,
CAPZB, SPAG9, EIF4G3, CEP290, NEMP1, ADGRV1, RRP1B, RIF1, DLX2, OXR1, IGF2BP1, ARPC1B, MAGED4B, ADAMTS1, USP9X, DPYSL2, FEM1B, MPHOSPH9, SLC35F1, ISYNA1, MMS22L, MRPL42, SRP9, FAT3, TNKS,
AKT3, ZC2HC1A, VBP1, MCM10, SLC6A15, ZNF850, ASPM, MYL12A, MSH6, HNRNPA1, TLX1, TOMM20, HS6ST2, TPR, ABI2, EHBP1L1, PAK5, PTPRD, CXADR, TIA1, USP11, CKAP5, YWHAE, ZNF253, SERBP1,
WNK3, SOCS6, RANBP17, RNY4P13, HES4, NUCB1, TMBIM1, MACROH2A2, TMSB15A, NCR3LG1, MSN, MPDZ, IFT81, TUT4, ROBO2, PRKAA2, HLTF, CDC25A, PTPN13, DCX, IPO5, ZNF644, PXN, MSANTD3-TMEFF1, KIDINS220,
TRIM2, APC, ADGRL3, PRR13, LRRC49, STOX2, FBXO17, DHX40, RFC3, NSD1, TCF4, PRRC2B, CCDC88A, MGAT1, ELAVL2, MDC1, HNRNPA0, WDR62, RPRD1A, MARK1, CACNA1B, KDM5B, LASP1, ZNF300, ATP11C,
KIAA1549, CLIC1, CDK5R1, RUNX1T1, ADD2, TMEM178B, ZNF704, ZFHX4, ZFP30, CSNK1E, NKX2-4, GNAI2, ZNF570, TNFRSF1A, PLS3, TLN1, KIF11, FGF9, LRRC40, NSD2, RPL4, TPM3, NBEA, NCAM1, MIB1,
PTBP2, PFN1, ZNF292, WASF1, DEPDC1, SHPRH, REV3L, CKAP2, CASP8AP2, ATP6V0E1, NFIA, ZNF703, SCHIP1, PTPRG, KIAA0408, VASP, EMP3, TASOR2, AASDHPPT, COL25A1, KIF21A, RPAIN, IQGAP3, LAMP1, CTSA
